Organism: Mus musculus (genes given as human orthologs)
Source: Harmonizome dataset ChEA Transcription Factor Binding Site Profiles
Set type: transcription factor binding site profile
Association: gene-transcription factor binding site profile associations from low-throughput or high-throughput transcription factor functional studies
Measurement: association by data aggregation

Genes (1382):
ARL4C, C7orf25, OXT, EHMT2, ZC3H8, TUBA3C, BRIX1, RPL15, PPIH, TSR2, MRPL50, CMSS1, RPL36, SPINT1, UGGT1, ARGLU1, ADAMTS10, TTC5, NDUFS2, CDKL3, CLP1, SEMA4F, FAM216B, CCDC124, GTF2A1,
DYNC2I2, NDEL1, MCM9, SERPINA6, TTC9C, SALL3, SEC14L1, SUN1, RPL27, ARHGAP25, B4GALNT4, ARMC2, UBXN8, RALBP1, GADD45GIP1, OR10A5, KAT8, MAX, RPS13, ABHD17B, FERRY3, NRGN, SOD1, ZNF175, ERC1,
IFRD1, ASB17, XPO6, ZCCHC8, POLA2, TUT1, FGD1, GTF2E1, FBXL13, YARS1, CNOT9, H4C8, NME2, SDHD, LDHA, UPF1, CPSF2, EIF4EBP2, RANBP17, MMAA, MACO1, PTPRU, HNRNPC, SLX1B, WDR77,
YBX1, MPHOSPH10, CHRDL2, NFX1, MRPL48, FGFBP3, ALPL, ACVR1C, NOC3L, CCR4, BCL7B, NOXO1, GOT1, RPS27L, EHD1, MAPKAPK3, ZNF367, GUF1, RPS3, MAZ, TYMS, ZKSCAN5, TM7SF3, VPS26C, RPS23,
COQ8A, CERS6, MTHFD1L, CTCF, NOP58, LUC7L, RASA2, IGHMBP2, FTSJ3, CDK4, CKS2, MFRP, CHORDC1, PPIA, GTF3C6, AKAP1, ISY1-RAB43, GTF2IRD2, PTPN1, ACBD4, CLTC, RPL22, ADAM12, OGT, SLC30A6,
RAN, PDZD4, COQ7, PSAT1, METAP1D, UBQLN2, RPL21, GTF3A, NAT10, RAB8A, SNRPA, ZBTB7B, TIMM8A, ST13, PRKAR1B, RPL24, MBD3, SIRT5, ARX, ZFP36, LGALS3BP, PRDM4, EIF3D, RPS8, SLC45A1,
GTSE1, RPS15, KHDC4, PIP5KL1, TIMM17A, SLC32A1, TIMP2, LRRIQ4, BTF3L4, TMEM234, RPL37, PLLP, OCM, NHLH2, HIKESHI, TBK1, RFX7, SMNDC1, RBM3, PPIL2, KRT16, UCKL1, C21orf91, PLA2G6, TSEN2,
SETD5, RPL14, NUP88, NEK2, GNA14, FUT4, VDAC1, H4C14, HNRNPA1, COX6C, TMEM60, CERS4, CCT5, GAR1, ATP5F1B, TEX36, ATP5F1A, SYCN, ATF7, RRP12, MYBL2, WEE1, FGFR1, ZNF623, DDX21,
AGTRAP, NDUFA5, HSPBAP1, TARS1, LGALS2, ZNF593, PTRH2, NDUFB10, GNAI3, MTRES1, CASP8AP2, TNFRSF8, UBE3A, HNRNPF, DLC1, DNLZ, DEAF1, PPP6R3, PSMD7, RAD9B, DGCR8, CHCHD5, SPINDOC, OPA1, PAFAH1B1,
NDRG3, THY1, KANSL2, DNMT1, RPSA, ISCU, ZFAND2A, WDR38, DARS1, TMEM79, CCNE1, ZNF639, DNAJB6, TMEM268, YIF1B, ARL5B, ARHGAP11A, TMA16, SGPP1, WNK2, EMG1, WDR75, IVNS1ABP, SMPDL3B, IL6ST,
EED, BOP1, WDR3, ZCCHC10, RPL36A, MAPK1IP1L, ZBTB21, ANKRD17, CFAP69, WDR83, RTN3, TRAF7, ZBTB5, KCTD13, CDK12, ZCCHC7, POGLUT3, TXNRD1, ADM2, PPM1A, MRPS27, TSACC, PLXNA2, EWSR1, DNMT3L,
C11orf24, MEA1, GPN1, BFSP1, TMEM54, SET, NPC2, CCDC25, SF3A2, GSTCD, OSBP2, CNPY2, TBCC, NLRP3, KAT14, SUGT1, KLF7, SUPV3L1, HEATR1, N4BP3, RBMXL2, PRAG1, TSLIG3C, LTAP1, SIAH1,
SLC2A3, NEIL1, TGIF2, PIGV, SLC39A13, ANGPTL4, TTC4, GART, DZANK1, KPNA1, TP53, KNDC1, SLC12A8, NFU1, TSN, KCNIP2, ECE2, POLR2D, C2CD5, DPP6, H3-3A, PTBP1, ADCY5, SRSF10, INCENP,
SMIM15, CCDC77, GAS2, SRM, KCNB1, RPL32, YPEL5, ZIC5, GRPEL1, SLC35A4, NEU2, DCAF8, DCTPP1, ESCO2, OTUD6B, FASTKD5, RPL8, FOXRED1, TBC1D10B, RTL5, TRMT61A, PATZ1, SYNCRIP, RPS25, CD68,
AGRP, ZMAT3, DPH2, MAT2A, MLH1, JADE1, UCHL5, SURF1, NTN1, SLC25A26, PSMG2, MORC1, GMEB2, SFMBT2, POSTN, CDYL, PRAMEF12, RPL23A, XPO4, ISG20L2, NCAPH2, COX7A2L, FAM110B, SLC16A3, RGMA,
TFAP4, RAD52, C8orf82, SRPRB, ZWILCH, LYNX1, ANP32B, NOL11, QRICH2, FEM1B, TFDP1, ATXN3, SKA3, PODXL2, RPL17, EARS2, CCT8, STRA13, ZNF449, SLC25A51, PLPBP, PELP1, PIM3, EEF2, SMARCAD1,
EFNB3, RANBP3L, MYD88, ZFAND6, CCR6, NIFK, MORF4L1, ICAM4, CEP57, MGRN1, PRSS23, JPT2, SLC25A39, PLSCR1, UBA1, REPS2, RPL26, RPL28, TAF1D, EPHA2, TERF2, LPIN1, ATP5F1E, TMEM69, UTP11,
STAT3, FASTKD2, ACTN1, PPP2R3C, BOD1, IGFBP2, ZDHHC3, ELOF1, MAGT1, AKT1S1, DDX20, TDP1, LDB1, NOP56, SLC7A6OS, SIGMAR1, MAP1S, PRRG2, KIF20A, RHOA, HADHA, RANBP1, RPL27A, RPS18, RPS27,
CAVIN3, ING1, SLC3A2, RPS15A, THRAP3, UBL3, QTRT2, ZNF706, TBL3, INA, ADPGK, SGK2, ZBTB6, DHX36, POLR1B, DHRS13, SRSF3, SRFBP1, GALNT18, CANX, HSPBP1, MTF2, DROSHA, CDK2AP1, YKT6,
TMEM115, RELT, CCT7, FITM1, POLR3K, GARRE1, DNAJA2, N4BP2, NXT1, BBS9, SNX24, FAM91A1, RPL6, RAD9A, RRP1B, DDHD1, ACAT2, NUDT3, FHIP2A, MAPK1, SH3RF2, SECISBP2, RPL7L1, TCP1, LTBP4,
AIMP2, GTSF1L, ZMYM1, AURKA, EIF2B1, WIPF2, RPS11, TRNT1, HOOK2, AGAP3, SRRM1, TMEM97, PTMA, HNRNPUL1, RPL9, TMED1, SMC1B, EIF5, RPL18, EIF3H, RPL3, CXXC5, DRC3, CRADD, EXOSC8,
CAPRIN1, SELENOH, MSH6, SLC7A1, FOXN2, CDC6, RBSN, NUP54, CAPN5, TMEM186, KMT5A, ANGEL2, CCT4, B3GNT2, PRPF4, HMGB2, KRT26, ARHGAP22, TRMT1, PRMT2IP, CALU, AKAP8, TPI1, RPS3A, MRPS5,
SLC39A7, SGMS1, FICD, CNOT10, TSPAN7, TARS2, RPS17, ODC1, TUBB, GLYCTK, HIRIP3, HELZ, RYBP, ZNF444, DNAJB9, UQCR11, PER1, RHBDD3, RPS28, NFATC4, UBA52, CARS1, C11orf65, SACK1D, CGRRF1,
GNB5, NOXA1, METTL17, ATP5MC3, DDX17, TLCD1, SMURF1, CBX7, PHF12, RCC2, FHIP1B, PCBP1, ALAD, SLC25A42, CSNK1A1, HMGB4, RPL31, SYS1, PIK3R2, WDR12, TRAPPC13, RTN4IP1, CDC26, PDCD7, RDM1,
SHMT1, PLCD3, DHRS1, SLC38A2, GSTO1, TSKU, ZBTB38, HNRNPL, TIMM21, PRKAG1, DHODH, CKS1B, MBTPS1, ST6GALNAC2, RBMX, RPS6KA2, RUNDC3A, UBXN1, DEK, ACAP1, DST, ANAPC1, TMEM86A, EIF5A, MED17,
GNAS, POLR1A, COPS7A, ACLY, SOCS5, G3BP2, RND3, RPL10, ITFG2, GSTT2, DHRS7B, RAB30, BANF1, ZNF48, CALM2, ATP6V1E1, HAS2, RNASEH1, ATP5MC2, ZFP28, XBP1, TRIB1, MRE11, DNAJA1, CAD,
SNRNP35, CHERP, NOP10, TTC28, ACIN1, KRTAP26-1, RPS21, OR51I1, CHRNB1, NUBP2, CACNB4, TK1, RGS3, TASP1, P4HB, FAM185A, DGKE, SAV1, MRAS, ETS2, HMMR, APPL1, IRAK1BP1, NKAPD1, TPT1,
GRTP1, HK2, HELLS, SLC30A5, RPS27A, NUP85, C5orf52, NHP2, AKAP10, NASP, GMFB, SLC25A36, FAM120C, PLTP, ATAD3A, CCDC102A, TCF3, SPIDR, PRSS54, PTDSS1, TIAL1, SLBP, AIRIM, ZSCAN10, BCL2,
SHC4, SNRNP27, FAAP20, NACA, CIPC, SINHCAF, RPS29, DDX5, GIT1, SH2B3, EPHB4, PLVAP, RPL7, WIPI2, PLG, PRMT3, ZNF143, CTDP1, MIF, CHN2, THUMPD3, RETREG3, SRRT, ABCB8, RMP64,
PSMD14, DPH5, RPLP1, DPH1, LRRC72, IGF2BP1, TXNL4A, BEST2, PAM16, CAMK2B, RPL29, RPL38, RHPN1, RPP40, DCUN1D4, PLCXD1, ARSK, GJA1, POU5F1, ESRP2, ZNF146, NOLC1, POLD2, CACYBP, TMED10,
MIER2, MCMBP, CDK7, HAGH, EIF2AK1, ENC1, RABGGTB, HNRNPDL, DNAAF9, FGFR2, RACK1, NOB1, PTPRF, HMGXB4, HNRNPAB, HUNK, MRPL57, STMN2, FXYD6, MAPK6, NEK8, ARPC5L, DDX39B, SLC29A1, LYRM7,
NFAT5, DIS3, IDUA, FBXO31, TMX2, KLF9, SLC6A6, ATP6V0D1, TSLIG1, MYCN, RPF2, HMGA1, TUBA1C, BAG4, ATF1, LY6H, RNPEP, NTNG1, ATP13A1, SNU13, RANBP3, METTL14, AMFR, RINL, FARSA,
HSPD1, CLPP, ZFP36L1, INO80, PSMB6, CREBRF, RNF114, RPL39, FKBP8, CANT1, ANP32E, TXNL1, ZNF207, FEM1C, ELMO2, B4GALNT3, NOP2, NFXL1, ERCC3, DDX42, PUS3, IARS1, RPL13A, OR52E4, PTCD3,
RANGRF, MTDH, RPS5, RSL1D1, CDCA7, RPL18A, STX6, EIF4B, SPTSSA, SLC35D1, CHKA, REST, PSME3, MRPL47, ATP5IF1, ADORA1, DYNC1LI1, RUSC2, EPOP, CHID1, METTL1, ATP5F1C, IL22RA1, RPS14, SREK1,
METTL16, PLEKHG3, DDX59, LMNB2, STT3B, FBXO15, EPN1, TRAF3IP2, KLF5, ATP5MC1, SMARCC1, CIC, GTPBP2, LPCAT1, RAB4B, ZNF286A, CREB3L2, ZCCHC14, TM6SF1, MACROH2A2, RPS19, COPG1, RPS7, APBB2, UBC,
B3GAT2, EEF1A1, TRMT10A, RHOF, VCPKMT, PRMT1, PIF1, TMEM11, FCF1, MGME1, LSM6, ETV5, JMJD8, SNX11, RPL23, CEP295, MTERF2, WFS1, ARSA, MIP, AKAP12, RNF138, NAA25, GOLM2, MCF2L,
SF3B3, PCCB, UBE2M, SLC20A2, RLN3, PRG1, CCNB1, KPNA2, PPCDC, RPL11, RAB11FIP4, ETF1, CNBP, SLN, ZBTB8A, RUBCNL, ZC3HC1, GOLGA4, TYK2, TSC22D3, PHF5A, ZMYND8, STAG3, FAU, PRPS1,
ARMC12, HAUS4, NAPG, TAF12, HNRNPK, PDCD1LG2, KYAT1, GIPC1, TEF, PIM1, MAP10, DBT, NSFL1C, RAD1, PCID2, TMED2, OOEP, YDJC, CRKL, MDM2, ARHGAP23, ATP5MG, GOLGA7, LIFR, RPL7A,
TP53INP1, GID8, PCYOX1L, EBNA1BP2, LOC102288414, NME4, CLCN7, CABLES1, MRPS35, EMC4, RARG, AGPAT5, CA5B, SBDS, MPDU1, LSM12, RPS9, STT3A, BARD1, UBA2, PAN2, ANAPC13, TMEM80, FDPS, HSPA9,
NSG1, NOP53, URI1, BYSL, RPL4, EEF1B2, KCTD9, ACTR3, OSBPL1A, RPL19, SSBP1, DNTTIP1, FASTKD4, FAM32A, TBCD, HYOU1, SASS6, GEMIN5, NOP16, USP10, NSF, MLLT10, H2AJ, LIG4, KCMF1,
SLC5A11, PRPF3, ZNF566, SMYD5, PTP4A1, NMT1, NDST2, CCNG1, ZFPL1, TSPAN4, SH2D7, ANAPC11, ARHGDIA, ZNF76, PRSS8, PCNA, RPS24, GNL3, DDX19A, ZFYVE1, BRCA2, MXD3, RPS16, CAPN12, HPS3,
KCNK5, RPL36AL, ZBED4, SCAF4, OGFOD3, G3BP1, CTSZ, UCP2, MIX23, POLR2M, ARHGEF3, NIBAN1, TPTE2, RPL30, RPUSD4, APEX1, DAAM2, ADAM23, TRIB3, HYAL1, PIGL, SEC24A, POFUT2, NMB, IER2,
NACC1, AEN, FPGS, ZFAT, AIFM3, GDF3, DICER1, TBL1X, TRIR, FXR1, TXLNA, PTGES3, CYTH1, MINDY1, TIMM50, MLPH, MBTPS2, NOPCHAP1, ATG10, ABCC4, ERAL1, TAF1C, NUF2, GEMIN4, TIPIN,
CCNF, MYBBP1A, CCNT2, KBTBD2, RPL5, TNFSF11, NMRAL1, GNL3L, KLHDC4, SGPL1, BCAS2, LDLR, NACC2, BLK, RPL37A, LRRC2, SSBP4, PRMT7, NFE2L2, USP46, PLP2, RIOX1, LUC7L3, BMERB1, HSP90AA1,
LMNA, MGMT, HADH, ZNF496, PPP1R10, TMEM209, NPM1, JAK1, BTG2, PARP1, PKM, ICAM1, BANP, CSDC2, NUTF2, EIF3E, PIP5K1C, GRWD1, SOX2, TOMM6, POLG2, RNMT, SOS1, CHAMP1, NUCLEOLIN,
EIF4A3, PHC1, BCO1, MRPL52, STARD13, ANKRD6, KRCC1, RPP25L, EIF4EBP1, PEMT, NDUFA7, ATP6AP1, EEF1E1, WDR24, TBX19, FBL, PARP2, BIRC5, FSAF1, APOBEC2, PIGW, RRP15, RNPS1, RB1, VPS33B,
MYO1G, NME1, RALGAPA2, KDM5B, RPS6, SLITRK3, RPL35, SEC24C, RRM2B, UBAP2, LOC728392, SARNP, PCYT2, CNOT4, SYT6, TESPA1, CSTF3, TRIM71, AFG3L2, CHTF8, KLK1, RPS26, USP14, NDC80, HAUS8,
GTPBP10, DCST1, STYK1, SLAMF6, CDCA8, KLHDC10, HEXIM1, VAC14, SLC28A3, HSPA8, SNRPG, PGAP6, OSGEP, NARS1, AARS1, CDK6, SNX5, MDM4, TRIM28, TOMM20, CSTPP1, ASXL2, SLC25A11, TXNIP, NRF1,
TGIF1, TMEM132A, MCM7, RPL35A, ARAF, ZNF704, RCC1, IPO13, TNPO2, SERTAD2, DNAJC15, FIGNL1, SKIC8, ZSCAN20, TENT5B, LEFTY2, DAXX, SERBP1, SMARCA5, MRPL45, WIF1, HNRNPA2B1, DNAH8, DKC1, BRD2,
COP1, UMPS, VMA12, ELP1, DHCR24, HSPA4, POLR1E, VMA22, BPNT1, ATP6V0A4, UBE2V2, KIF18B, SRSF2, CMTR1, ALYREF, MATR3, MTIF2, TP73, RTF2, SLC19A2, SPTBN1, TRMT9B, CDV3, RNF215, KDM6B,
JPH2, MORF4L2, HELB, RPA2, POLR1C, RPLP2, PXYLP1, MRPS18B, SLC16A4, DEDD2, PAICS, PCDHGA12, ALOX12, PXT1, CCT6A, POMK, PUM3, BIRC2, TRIM37, UVRAG, ABCE1, OSTC, ST8SIA1, TRIM59, CLPTM1L,
FAM149B1, DPY30, ATF2, PRSS12, BRSK1, CA14, FNBP4, SNW1, FBXW2, GET3, H2AC25, POGLUT1, TSR1, RPL12, NDUFA10, BAX, SRRM2, TRNAU1AP, PRDX6, SLC9A8, HDGF, BRWD1, DHX15, HES1, CPNE5,
EEF1G, OSER1, SRSF6, TEFM, PLPP2, VCP, RPS12, FKBP11, RPS2, ENDOU, SUZ12, ALKBH6, MSTO1, RTCA, ZBTB37, MZT1, EIF2AK3, MZB1, RASSF3, RIPK1, ITGAL, AHI1, DHPS, PHACTR4, ADIPOR2,
RPS4X, FKBP2, LAPTM4A, CCDC9, CEP85, FGD2, NUDT21, HYPK, B3GNT7, DDX39A, FBXL3, CDC123, KDM1A, ADAM9, IL17RD, RRM1, TONSL, C12orf57, RPS10, DIDO1, ACTG1, SLC26A8, PDE4A, PCDH10, RAD51C,
EIF4A1, ADRB2, KCNN1, STIP1, PRKDC, DUSP12, KIF2C, CNOT8, MLLT6, RPL41, FYRD1, WDR4, SUMO2, FXYD4, ZFP36L2, TMEM43, ZNF655, POLA1, ENO1, ORC5, SRGAP3, CCND1, TRMO, NEDD4, RBPMS,
MYEF2, ATL3, ACTB, PCNT, EIF1AX, PURB, GPX1

Gene set: MYC-19079543-MESC-mouse
Study: PMID:19079543
